Organism: Canis lupus familiaris
Source: Gene Ontology annotations
Aspect: molecular function
Evidence codes: IBA biological aspect of ancestor; IEA electronic annotation

Genes annotated directly (4):
- PTGER1: enables, IEA; IBA
- PTGER4: enables, IEA
- PTGER2: enables, IEA
- PTGER3: enables, IEA; IBA

GO term: prostaglandin E receptor activity
Combining with prostaglandin E (PGE(2)) to initiate a change in cell activity.
Identifier: GO:0004957
Synonyms: PGE(2) receptor activity
Parent terms: is a prostaglandin receptor activity
